# gall bladder

Organism: Homo sapiens
Source: Harmonizome dataset TISSUES Curated Tissue Protein Expression Evidence Scores
Set type: tissue
Association: protein-tissue associations by integrating evidence from manual literature curation
Measurement: association by literature curation

A small, pear-shaped muscular sac, located under the right lobe of the liver, in which bile secreted by the liver is stored until needed by the body for digestion. (BRENDA Tissue and Enzyme Source Ontology, BTO_0000493)

Genes (31):
- MLH1 (mutL homolog 1)
- APOH (apolipoprotein H)
- VNN1 (vanin 1)
- GGT1 (gamma-glutamyltransferase 1)
- AGK (acylglycerol kinase)
- ORM2 (orosomucoid 2)
- LGALS3BP (galectin 3 binding protein)
- PIGR (polymeric immunoglobulin receptor)
- ACE2 (angiotensin converting enzyme 2)
- AZGP1 (alpha-2-glycoprotein 1, zinc-binding)
- SERPINA1 (serpin family A member 1)
- LCN2 (lipocalin 2)
- PMS1 (PMS1 homolog 1, mismatch repair system component)
- IGHA1 (immunoglobulin heavy constant alpha 1)
- HPX (hemopexin)
- JCHAIN (joining chain of multimeric IgA and IgM)
- CCKAR (cholecystokinin A receptor)
- TF (transferrin)
- ZNF670 (zinc finger protein 670)
- NME5 (NME/NM23 family member 5)
- MUC5B (mucin 5B, oligomeric mucus/gel-forming)
- ORM1 (orosomucoid 1)
- CENPK (centromere protein K)
- ADGRG6 (adhesion G protein-coupled receptor G6)
- LYRM2 (LYR motif containing 2)
- IGHG2 (immunoglobulin heavy constant gamma 2 (G2m marker))
- IGHA2 (immunoglobulin heavy constant alpha 2 (A2m marker))
- CP (ceruloplasmin)
- FCGBP (Fc gamma binding protein)
- ANPEP (alanyl aminopeptidase, membrane)
- SERPINC1 (serpin family C member 1)
